Organism: Homo sapiens
Source: Enrichr library GO Biological Process 2026
Set type: genes annotated to a Gene Ontology biological process
Resource: http://www.geneontology.org/

Genes (16):
ANKFN1 ARFGEF1 CDH5 CYRIB GSN KANK1 KIF20B KRIT1 PLEKHG3 RACK1 RAP1B RIPOR2 ROCK1 ROCK2 RUFY3 SHTN1

Gene list: Regulation of Establishment of Cell Polarity (GO:2000114)
